Organism: Homo sapiens
Source: Gene Ontology annotations
Aspect: molecular function
Evidence codes: EXP inferred from experiment; IDA direct assay; IEA electronic annotation; ISS sequence or structural similarity; NAS non-traceable author statement

Genes annotated directly (3):
- EXT1 (exostosin glycosyltransferase 1): contributes to, IDA PMID:36593275 | enables, IDA PMID:12907669; NAS PMID:12907669; ISS; IEA
- EXT2 (exostosin glycosyltransferase 2): enables, EXP PMID:36402845; IDA PMID:36593275; IEA
- EXTL1 (exostosin like glycosyltransferase 1): enables, IDA PMID:11390981; IEA

GO term: glucuronosyl-N-acetylglucosaminyl-proteoglycan 4-alpha-N-acetylglucosaminyltransferase activity
Catalysis of the reaction: 3-O-{[(1->4)-beta-D-GlcA-(1->4)-alpha-D-GlcNAc](n)-(1->4)-beta-D-GlcA-(1->3)-beta-D-Gal-(1->3)-beta-D-Gal-(1->4)-beta-D-Xyl}-L-seryl-[protein] + UDP-N-acetyl-alpha-D-glucosamine = 3-O-{alpha-D-GlcNAc-[(1->4)-beta-D-GlcA-(1->4)-alpha-D-GlcNAc](n)-(1->4)-beta-D-GlcA-(1->3)-beta-D-Gal-(1->3)-beta-D-Gal-(1->4)-beta-D-Xyl}-L-seryl-[protein] + H+ + UDP.
Identifier: GO:0050508
Synonyms: glucuronosyl-N-acetylglucosaminyl-proteoglycan 4-a-N-acetylglucosaminyltransferase activity
Parent terms: is a acetylglucosaminyltransferase activity
